Elk3 (ETS transcription factor ELK3)
Mus musculus, TransmiR v3, ChIP-seq

Level 1: binding at a predicted promoter (2):
- mmu-mir-101c
- mmu-mir-6236
